RASEF
Homo sapiens, miEAA, miRTarBase mature

microRNAs (16):
hsa-miR-4422 hsa-miR-6838-5p hsa-miR-5700 hsa-miR-16-5p hsa-miR-15b-5p hsa-miR-5011-3p hsa-miR-142-5p hsa-miR-195-5p hsa-miR-6835-3p hsa-miR-340-5p hsa-miR-424-5p hsa-miR-218-5p hsa-miR-21-5p hsa-miR-5590-3p hsa-miR-15a-5p hsa-miR-497-5p
